Organism: Homo sapiens
Source: Harmonizome dataset GO Biological Process Annotations 2025
Set type: biological process
Association: gene-biological process associations from curated gene annotations
Measurement: association by literature curation

Genes (15):
- SIGMAR1 (sigma receptor chaperone 1)
- STEAP4 (STEAP4 metalloreductase)
- ITLN1 (intelectin 1)
- PNPT1 (polyribonucleotide nucleotidyltransferase 1)
- ALOX5AP (arachidonate 5-lipoxygenase activating protein)
- S100A9 (S100 calcium binding protein A9)
- SCARA5 (scavenger receptor class A member 5)
- CLYBL (citramalyl-CoA lyase)
- MLKL (mixed lineage kinase domain like pseudokinase)
- P2RX3 (purinergic receptor P2X 3)
- SLC1A2 (solute carrier family 1 member 2)
- HLA-G (major histocompatibility complex, class I, G)
- SLC1A5 (solute carrier family 1 member 5)
- PXDN (peroxidasin)
- P2RX7 (purinergic receptor P2X 7)

Gene list: protein homotrimerization
The formation of a protein homotrimer, a macromolecular structure consisting of three noncovalently associated identical subunits. (Gene Ontology, GO_0070207)
Link: http://amigo.geneontology.org/amigo/term/GO:0070207
